Category: Trafficking: ER/Golgi: COP I
Species: Caenorhabditis elegans
Database: WormCat

Genes (13):
ekl-6, Y41C4A.11, sly-1, copz-1, copb-2, cope-1, hrg-10, copb-1, copd-1, copa-1, hrg-9, copg-1, E03H4.8
